# BL1408 (MLL)

Organism: Homo sapiens
Source: Harmonizome dataset NURSA Protein Complexes
Set type: protein complex
Association: protein-protein complex associations by identification of protein in complex recovered using IP-MS
Measurement: protein complex by immuno-precipitation followed by mass spectrometry

Genes (67):
ACTB, ACTL6A, ARHGEF2, ASH2L, CLASP1, DCP1A, DDX17, DDX21, DDX3Y, DDX5, DNM2, EDC4, EEF1A2, ELAVL1, EPRS1, FHL3, GTF2I, H2AC8, HCFC1, HNRNPR, HSP90AA1, HSP90B1, HSPA1B, HSPA1L, HSPA5,
HSPA6, HSPA8, HSPA9, KHDRBS1, KMT2A, LAMA2, LMNA, MATR3, MEN1, NOLC1, NUMA1, PCBP1, PCBP2, PRDX1, PTBP1, RACGAP1, RBBP5, RFC5, RIF1, RPL19, RPL4, RPL7, RPLP0, RPS14, RPS4Y1,
SCAF4, SF3B1, SF3B3, SFPQ, SNRPE, TARDBP, TOP2A, TRIP13, TUBA1B, TUBA3E, TUBB, TUBB4B, TUBB6, TXN, VIM, XRCC6, YWHAZ
